E2F6 (E2F transcription factor 6) (part 1 of 7)
Homo sapiens, UniBind robust binding sites

Method: ChIP-seq peaks with a well-placed motif match, within 1000 bases of a transcription start site; from most of the collection's experiments

Genes with a site, most supported first (21587):
FAM41C ENSG00000272438 SAMD11 NOC2L KLHL17 PLEKHN1 AL645608.7 HES4 ISG15 C1orf159 SDF4 B3GALT6 UBE2J2 ACAP3 PUSL1 INTS11 CPTP DVL1 VWA1 ATAD3B ATAD3A SSU72-AS1 SSU72 FNDC10 ENSG00000286989
MIB2 AL691432.2 CDK11A ENSG00000227775 NADK GNB1 GNB1-DT TMEM52 FAAP20 AL590822.1 MORN1 RER1 PEX10 PANK4 HES5 AL139246.5 PRXL2B ENSG00000289610 ARHGEF16 WRAP73 TP73 GFOD3P SMIM1 CEP104 DFFB
LINC01134 LINC02780 KCNAB2 NPHP4 RPL22 ENSG00000226944 RNF207 ICMT ICMT-DT GPR153 ACOT7 AL031848.2 HES2 ESPN ZBTB48 KLHL21 DNAJC11 ENSG00000237436 CAMTA1 VAMP3 PER3 ENSG00000270330 PARK7 ERRFI1 ENSG00000238290
ENSG00000227634 SLC45A1 RERE H6PD SPSB1 LINC02606 SLC25A33 PIK3CD PIK3CD-AS2 CLSTN1 CTNNBIP1 LZIC NMNAT1 AL357140.2 UBE4B KIF1B PGD CENPS CENPS-CORT AL139424.1 TARDBP MTOR DISP3 AL590989.1 FBXO2
FBXO44 FBXO6 MAD2L2 AGTRAP C1orf167 NPPB RNU5E-1 AL021155.5 PLOD1 MFN2 AL096840.2 TNFRSF8 TNFRSF1B MIR7846 DHRS3 ENSG00000288927 AC254633.1 PRDM2 KAZN TMEM51 TMEM51-AS1 EFHD2 DNAJC16 DDI2 SPEN
SPEN-AS1 ZBTB17 FAM131C CPLANE2 FBXO42 SZRD1 NECAP2 CROCCP3 NBPF1 CROCCP2 ENSG00000186301 ATP13A2 ENSG00000288636 RCC2 ENSG00000290096 ACTL8 IFFO2 UBR4 EMC1-AS1 MRTO4 EMC1 SLC66A1 AKR7A2 CAPZB MICOS10
ENSG00000158747 MICOS10-DT ENSG00000270136 TMCO4 OTUD3 UBXN10 PLA2G2C CAMK2N1 ENSG00000289402 PINK1 MIR6084 KIF17 SH2D5 AL663074.1 HP1BP3 ECE1 NBPF3 ALPL RAP1GAP USP48 HSPG2 LINC00339 LINC01635 ENSG00000289694 KDM1A
TEX46 LUZP1 ENSG00000289014 HTR1D HNRNPR ASAP3 ELOA LYPLA2 GALE HMGCL FUCA1 PNRC2 STPG1 NIPAL3 RCAN3 SRRM1 RUNX3 RSRP1 AL031432.3 RHCE MACO1 MAN1C1 SELENON PAQR7 STMN1
MIR3917 SLC30A2 PDIK1L CEP85 SH3BGRL3 UBXN11 DHDDS HMGN2 ENSG00000289452 ARID1A ENSG00000290006 AL512408.1 GPN2 NUDC TRNP1 TENT5B WDTC1 ENSG00000224311 TMEM222 MAP3K6 GPR3 WASF2 FAM76A AL020997.5 PPP1R8
ENSG00000286433 THEMIS2 RPA2 EYA3 DNAJC8 MED18 PHACTR4 RCC1 SNHG12 SNORA16A TAF12 ENSG00000229388 AL360012.1 RNU11 YTHDF2 ENSG00000289291 OPRD1 EPB41 SRSF4 MECR LINC01756 MATN1-AS1 PUM1 NKAIN1 FABP3
SERINC2 COL16A1 ADGRB2 SPOCD1 PTP4A2 LOC128031832 KHDRBS1 TXLNA CCDC28B IQCC ENSG00000224066 ENSG00000290045 MARCKSL1 ZBTB8A RBBP4 TSLIG1 S100PBP YARS1 TMEM54 RNF19B AK2 PHC2 SMIM12 TMEM35B ENSG00000284773
ZMYM6 ZMYM1 ENSG00000271741 ZMYM4 PSMB2 C1orf216 AGO1 AGO3 ADPRS TRAPPC3 MAP7D1 THRAP3 MNMIP1 STK40 MRPS15 GRIK3 ZC3H12A LITATS1 MEAF6 SNIP1 DNALI1 ENSG00000237749 GNL2 AL513220.1 CDCA8
MANEAL MTF1 ENSG00000230955 SF3A3 UTP11 POU3F1 MIR3659HG AL354702.2 MYCBP MACF1 BMP8A PABPC4 HPCAL4 PPIE BMP8B LOC101929536 LINC02811 MYCL CAP1 ZMPSTE24 ENSG00000259943 ZFP69 ZNF684 NFYC ENSG00000272145
KCNQ4 CITED4 CTPS1 SCMH1 AC093151.8 SCMH1-DT ENSG00000204060 FOXJ3 RIMKLA ZMYND12 PPCS PPIH ENSG00000285728 YBX1 P3H1 C1orf50 ENSG00000283580 ZNF691 ZNF691-DT SLC2A1 SLC2A1-DT EBNA1BP2 CFAP57 MIR6733 ELOVL1
ENSG00000288772 HYI HYI-AS1 PTPRF ST3GAL3 ENSG00000236200 ATP6V0B ENSG00000285649 B4GALT2 CCDC24 DMAP1 ERI3 RNU5D-1 KIF2C RPS8 AL592166.1 SNORD55 PLK3 DYNLT4 ENSG00000290041 RNU5E-6P EIF2B3 UROD ZSWIM5 LINC01144
TOE1 MUTYH TESK2 ENSG00000288208 MMACHC CCDC163 AKR1A1 NASP ENSG00000289407 GPBP1L1 KLHL27 MAST2 PIK3R3 POMGNT1 LURAP1 RAD54L LRRC41 UQCRH NSUN4 FAAH ENSG00000291138 ATPAF1 EFCAB14 TAL1 STIL
CMPK1 SPATA6 AGBL4 CDKN2C FAF1 ENSG00000290102 TTC39A EPS15 OSBPL9 KTI12 AL445685.1 ENSG00000285839 TXNDC12 BTF3L4 ZFYVE9 TUT4 COA7 ZYG11A SCP2 CPT2 MAGOH MAGOH-DT GLIS1 LRRC42 TCEANC2
TMEM59 MIR4781 CYB5R5 MRPL37 PARS2 DHCR24 ENSG00000233203 AC096536.2 PCSK9 USP24 PRKAA2 OMA1 AL035411.3 LOC101926907 LINC02777 HSD52 FGGY NFIA TM2D1 USP1 DOCK7 DOCK7-DT LINC00466 FOXD3 FOXD3-AS1
MIR6068 ITGB3BP EFCAB7 PGM1 ROR1 RAVER2 JAK1 ENSG00000288804 AK4 DNAJC6 ENSG00000290094 LEPR LEPROT MIER1 SLC35D1 SERBP1 GADD45A GNG12-AS1 GNG12 DEPDC1 DEPDC1-AS1 LRRC7 SRSF11 AL353771.1 ANKRD13C
ANKRD13C-DT PTGER3 ACADM ENSG00000230863 MSH4 ST6GALNAC3 MIGA1 RNA5SP21 FUBP1 ENSG00000233008 PRKACB ENSG00000271576 SAMD13 RPF1 SPATA1 GNG5 ENSG00000289881 SSX2IP DDAH1 AC092807.3 AC092807.2 CCN1 ZNHIT6 ENSG00000224466 SELENOF
HS2ST1 LMO4 PKN2 PKN2-AS1 KYAT3 RBMXL1 LRRC8B LRRC8C LRRC8C-DT ENSG00000271949 LRRC8D ZNF326 ENSG00000228175 BARHL2 LINC02609 ENSG00000225446 ZNF644 HFM1 CDC7 TGFBR3 GFI1 RPL5 DIPK1A ENSG00000289544 MTF2
TMED5 CCDC18 DR1 ENSG00000223745 BCAR3 MIR760 AL049796.1 GCLM ARHGAP29-AS1 ABCD3 AC118469.2 CNN3 TLCD4 RWDD3 RWDD3-DT PTBP2 SLC35A3 AC118553.1 ENSG00000283761 SLC71A1 ENSG00000288826 EXTL2 SLC30A7 AC104506.1 DPH5
DPH5-DT S1PR1 ENSG00000225938 RNPC3 RNPC3-DT PRMT6 SLC25A24 AL359258.2 ENSG00000280186 EEIG2 PRPF38B ENSG00000290126 STXBP3 GPSM2 CLCC1 WDR47 TMEM167B TMEM167B-DT AL356488.2 SCARNA2 CELSR2 PSRC1 SORT1 SYPL2 AMIGO1
GSTM4 GSTM3 AHCYL1 RBM15 RBM15-AS1 LAMTOR5 LAMTOR5-AS1 CEPT1 DRAM2 RAP1A INKA2 INKA2-AS1 WNT2B ST7L CAPZA1 MOV10 RHOC PPM1J ENSG00000261595 SLC16A1 ENSG00000226419 MAGI3 PHTF1 RSBN1 AL137856.1
DCLRE1B AP4B1 TRIM33 SIKE1 SYCP1 SLC22A15 ATP1A1 CD58 IGSF3 PTGFRN AL157904.1 TTF2 TRIM45 MAN1A2 ENSG00000226755 TENT5C TENT5C-DT WDR3 GDAP2 TBX15 WARS2 WARS2-AS1 PHGDH ZNF697 EMBP1
AL592494.2 RNVU1-15 ENSG00000290121 NBPF20 POLR3C RNF115 PEX11B GNRHR2 LIX1L-AS1 RBM8A ENSG00000280778 ENSG00000289565 AC243547.2 RNVU1-8 PRKAB2 ENSG00000180867 AC242426.2 RNVU1-22 RNVU1-2 MIR6077 BOLA1 OTUD7B VPS45 ENSG00000285184 PLEKHO1
ANP32E CIART ENSG00000289041 MRPS21 PRPF3 RPRD2 ADAMTSL4 MCL1 LOC107985203 CERS2 MINDY1 PRUNE1 CDC42SE1 MLLT11 GABPB2 SEMA6C ENSG00000289288 LYSMD1 ENSG00000163156 PIP5K1A ZNF687 ZNF687-AS1 POGZ CGN TDRKH
TDRKH-AS1 THEM4 S100A11 S100A1 S100A13 CHTOP ENSG00000271853 AL162258.2 NPR1 INTS3 SLC27A3 GATAD2B LOC101928059 DENND4B ENSG00000289935 SLC39A1 AL358472.4 AL358472.3 CREB3L4 JTB JTB-DT NUP210L TPM3 ATP8B2 IL6R
UBE2Q1 ADAR PMVK AL451085.1 SHC1 CKS1B FLAD1 ENSG00000289103 ZBTB7B ADAM15 EFNA4 EFNA4-EFNA3 EFNA1 TRIM46 KRTCAP2 MUC1 THBS3-AS1 MIR92B THBS3 MTX1 GBA1 CLK2 HCN3 FDPS RUSC1
RUSC1-AS1 UBQLN4 LAMTOR2 MEX3A LMNA SLC25A44 PMF1 PMF1-BGLAP TSACC CCT3 MIR9-1 MIR9-1HG MEF2D ENSG00000289593 GPATCH4 NES CRABP2 METTL25B ISG20L2 MRPL24 HDGF NTRK1 ARHGEF11 DUSP23 SNHG28
LOC124904434 TAGLN2 IGSF9 PEA15 COPA NCSTN USF1 ENSG00000289121 PFDN2 NIT1 PPOX ENSG00000290115 NDUFS2 SDHC ENSG00000289141 AL831711.1 HSPA6 DUSP12 OLFML2B UAP1 ENSG00000259788 ENSG00000225122 AL356441.1 MGST3 ALDH9A1
ENSG00000215838 TMCO1 ENSG00000224358 UCK2 LOC112268276 POGK TADA1 MAEL ILDR2 POU2F1 ENSG00000272205 CD247 AL359962.3 RCSD1 AL031733.2 MPZL1 MPC2 DCAF6 GPR161 TIPRL SFT2D2 ATP1B1 SLC19A2 Z99572.1 FIRRM
METTL18 SCYL3 KIFAP3 METTL13 PRDX6 PRDX6-AS1 DARS2 CENPL ZBTB37 GAS5 RC3H1 RC3H1-DT RABGAP1L RABGAP1L-DT CACYBP LOC105371622 MRPS14 KIAA0040 CRYZL2P RASAL2 RASAL2-AS1 C1orf220 RALGPS2 FAM20B TOR3A
ABL2 SOAT1 ENSG00000227141 LHX4 ENSG00000230124 STX6 IER5 ENSG00000289589 ENSG00000228918 GLUL RGS16 LINC01686 NPL SHCBP1L SMG7-AS1 SMG7 RGL1 ARPC5 TSEN15 C1orf21 C1orf21-DT EDEM3 IVNS1ABP ENSG00000273004 RO60
UCHL5 GLRX2 CDC73 C1orf53 NEK7 DDX59 DDX59-AS1 CAMSAP2 TMEM9 CSRP1 CSRP1-AS1 NAV1 IPO9 IPO9-AS1 TIMM17A PTPN7 PPP1R12B ACTG1P25 ENSG00000291234 RABIF TMEM183A PPFIA4 ENSG00000288925 BTG2 BTG2-DT
ATP2B4 ZC3H11A ZBED6 SNRPE AL592146.2 GOLT1A PPP1R15B ENSG00000288934 PIK3C2B RBBP5 TMCC2 NUAK2 BLACAT1 CDK18 SLC45A3 NUCKS1 RAB29 AC119673.1 SLC41A1 ENSG00000286619 RASSF5 DYRK3 DYRK3-AS1 CD55 CR2
CR1 ENSG00000203709 G0S2 C1orf74 UTP25 KCNH1 ENSG00000234233 RCOR3 TRAF5 LINC00467 ENSG00000287033 SLC30A1 LPGAT1 LPGAT1-AS1 PPP2R5A LINC02608 NENF LOC105372906 AC092803.4 AC092803.1 ATF3 FLVCR1 FLVCR1-DT VASH2 ANGEL2
SMYD2 CENPF KCTD3 RRP15 TGFB2 LYPLAL1 LYPLAL1-DT SLC30A10 EPRS1 BPNT1 IARS2 RAB3GAP2 HLX ENSG00000289142 DUSP10 ENSG00000227925 TAF1A TAF1A-AS1 MIA3 BROX AIDA SUSD4 CAPN2 TP53BP2 ENSG00000288999
DEGS1 NVL DNAH14 LBR ENAH ENSG00000289602 SRP9 EPHX1 TMEM63A PYCR2 ENSG00000255835 H3-3A ENSG00000272562 LIN9 SNAP47 JMJD4 LOC105373289 WNT9A ARF1 C1orf35 IBA57 IBA57-DT OBSCN-AS1 LOC124904535 LOC101927401
TRIM11 H2AC25 H2BC26 H2BC27P RNA5SP18 RAB4A RAB4A-AS1 CCSAP ENSG00000288862 NUP133 ENSG00000223635 ABCB10 URB2 TAF5L GALNT2 PGBD5 LOC124904544 C1orf198 ENSG00000223393 TTC13 ARV1 FAM89A GNPAT FSAF1 SPRTN
EXOC8 ENSG00000287450 EGLN1 TSNAX TSNAX-DT TSNAX-DISC1 ENSG00000287856 MAP10 NTPCR MAP3K21 KCNK1 ENSG00000289305 SLC35F3 COA6 COA6-AS1 TARBP1 ENSG00000289057 IRF2BP2 LINC01132 AL732292.2 TOMM20 RBM34 ENSG00000289114 TBCE LOC124904559
B3GALNT2 GNG4 LYST ERO1B LGALS8 LGALS8-AS1 MTR FH OPN3 CHML AL133390.1 EXO1 ENSG00000288723 CEP170 SDCCAG8 AKT3 LINC02774 ZBTB18 ENSG00000289055 ADSS2 COX20 BX323046.2 HNRNPU BX323046.1 DRC8
ENSG00000272195 KIF26B SMYD3 TFB2M CNST SCCPDH AHCTF1 ZNF695 ZNF669 ENSG00000286747 LINC02897 ZNF496 ZNF496-DT ENSG00000289728 GCSAML AL390860.1 LOC102724446 SH3BP5L MIR3124 ZNF672 ZNF692 ZNF692-DT PGBD2 ZMYND11 GTPBP4
AL359878.1 WDR37 ADARB2-AS1 PFKP PITRM1 AKR1E2 ASB13 TASOR2 GDI2 AL596094.1 ANKRD16 FBH1 IL15RA RBM17 PFKFB3 PFKFB3-AS1 PRKCQ PRKCQ-AS1 SFMBT2 ENSG00000278982 TAF3 GATA3-AS1 CELF2 USP6NL USP6NL-AS1
PROSER2 UPF2 DHTKD1 SEC61A2 CDC123 NUDT5 CAMK1D MCM10 PHYH SEPHS1 ENSG00000289585 BEND7 ENSG00000227175 PRPF18 FAM107B CDNF HSPA14 MSANTD7 SUV39H2 ENSG00000272853 DCLRE1C ACBD7 NMT2 PTER RSU1
LOC105376435 TRDMT1 VIM ST8SIA6 HACD1 STAM STAM-DT NSUN6 NEBL ENSG00000231920 MIR1915 SKIDA1 MLLT10 AL358780.1 DNAJC1 COMMD3 COMMD3-BMI1 AL158211.3 ARMC3 OTUD1 AL512603.2 ARHGAP21 PRTFDC1 ENSG00000285859 AL512598.1
ENKUR THNSL1 GPR158 MYO3A SELENOOLP PDSS1 ENSG00000279212 ANKRD26 MASTL YME1L1 ACBD5 AL160291.1 LRRC37A6P MPP7 ENSG00000282996 WAC ENSG00000254635 BAMBI MTPAP ZEB1-AS1 LOC124906892 ENSG00000289412 ARHGAP12 KIF5B Y_RNA
EPC1 ENSG00000233825 EPC1-AS1 CCDC7 ENSG00000286409 ITGB1 ITGB1-DT CREM AL392046.1 CCNY ENSG00000271335 MIR4683 ZNF33A ZNF37A ENSG00000283930 ZNF37BP ZNF33B LOC105378268 ENSG00000259869 BMS1 CSGALNACT2 CSGALNACT2-DT HNRNPF ENSG00000230555 ZNF487
ZNF239 AL137026.3 RASSF4 TMEM72-AS1 AL353801.3 ZNF22-AS1 ZNF22 ALOX5 MARCHF8 PARGP1 TIMM23 NCOA4 ZNF488 ARHGAP22 ERCC6 C10orf53 TIMM23B-AGAP6 TIMM23B PARG SGMS1 ENSG00000226200 ASAH2B ZWINT LOC124902546 IPMK
CISD1 UBE2D1 TFAM CCDC6 CDK1 RHOBTB1 LOC107984236 ADO EGR2 NRBF2 JMJD1C JMJD1C-AS1 REEP3 AC022387.2 LOC124902439 CTNNA3 SIRT1 HERC4 ATOH7 HNRNPH3 RUFY2 DNA2 SLC25A16 CCAR1 STOX1
DDX50 DDX21 VPS26A HK1 TACR2 TSPAN15 FAM241B AIFM2 PPA1 LRRC20 PALD1 ADAMTS14 SGPL1 ENSG00000289738 PCBD1 CDH23 ENSG00000289592 DDIT4 DDIT4-AS1 DNAJB12 MICU1 P4HA1 ECD FAM149B1 DNAJC9
DNAJC9-AS1 ANXA7 CHCHD1 ENSG00000288823 ZSWIM8 CAMK2G PLAU ADK AP3M1 KAT6B VDAC2 COMTD1 ZNF503-AS1 ENSG00000233313 ZNF503 ZNF503-AS2 ENSG00000272692 AC010997.5 DLG5 POLR3A RPS24 ZMIZ1-AS1 ZMIZ1 PPIF ZCCHC24
TMEM254 ENSG00000230091 MAT1A DYDC2 DYDC1 PRXL2A TSPAN14 ENSG00000226659 CDHR1 AL844892.2 WAPL WAPL-DT BMPR1A AC067750.1 SHLD2 GLUD1 MINPP1 ENSG00000286445 ATAD1 CFL1P1 PTEN RNLS ENSG00000289952 STAMBPL1 FAS
ACTA2 LIPA IFIT5 PANK1 PANK1-AS1 KIF20B AL157400.3 HTR7 RPP30 PCGF5 HECTD2 TNKS2 TNKS2-DT FGFBP3-AS1 BTAF1 IDE KIF11 HHEX EXOC6 CYP26A1 CEP55 SLC35G1 NOC3L TBC1D12 HELLS
PAWRP1 PDLIM1 ALDH18A1 CC2D2B ENTPD1-AS1 ZNF518A AC021037.1 TM9SF3 PIK3AP1 LCOR LOC112268065 FRAT1 FRAT2 ENSG00000225850 RRP12 PGAM1 MMS19 UBTD1 PI4K2A AVPI1 MARVELD1 ZFYVE27 R3HCC1L HPS1 HPS1-AS1
ENSG00000289758 GOT1 GOT1-DT SLC25A28 ENSG00000260475 ENTPD7 AL133353.1 DNMBP ERLIN1 CWF19L1 SCD ENSG00000231188 SLF2 AL138762.1 SEMA4G MRPL43 TWNK LZTS2 KAZALD1-DT KAZALD1 ENSG00000288844 FBXW4 AC010789.2 OGA KCNIP2-AS1
ARMH3 HPS6 LDB1 PPRC1 NOLC1 NFKB2 PSD CUEDC2 MIR146B C10orf95-AS1 C10orf95 SLC68A1 TRIM8 ENSG00000272933 ARL3 SFXN2 ENSG00000166272 CNNM2 LOC107984265 NT5C2 PCGF6 PDCD11 ATP5MK SLK ENSG00000289744
LOC102724351 SFR1 CFAP43 GSTO1 CFAP58 CFAP58-DT XPNPEP1 ADD3 ADD3-AS1 MXI1 AL360182.2 DUSP5 SMC3 RBM20 PDCD4 ENSG00000203497 SHOC2 BBIP1 TCF7L2 CASP7 NHLRC2 DCLRE1A CCDC186 MIR2110 HSPA12A
SHTN1 AC023283.1 PDZD8 RAB11FIP2 CASC2 PRLHR CACUL1 NANOS1 EIF3A ENSG00000289126 SFXN4 PRDX3 GRK5 RGS10 TIAL1 BAG3 INPP5F MCMBP SEC23IP FGFR2 ATE1 ENSG00000226864 NSMCE4A FAM24B C10orf88B
PSTK IKZF5 ACADSB HMX3 HMX2 BUB3 GPR26 OAT EEF1AKMT2 ENSG00000258539 CTBP2 AL157888.1 EDRF1 EDRF1-DT AL158835.2 MGMT GLRX3 PPP2R2D BNIP3 STK32C LRRC27 PWWP2B ENSG00000226900 INPP5A UTF1
MIR202HG MIR202 AL592071.1 ADAM8 TUBGCP2 ZNF511 ZNF511-PRAP1 FUOM ECHS1 PAOX MTG1 BET1L RIC8A MIR6743 SIRT3 PSMD13 ENSG00000289568 IFITM5 PKP3 PTDSS2 LOC124906938 HRAS LRRC56 LMNTD2-AS1 RASSF7
LMNTD2 MIR210 MIR210HG PHRF1 IRF7 DEAF1 TMEM80 AP006621.4 TALDO1 GATD1 GATD1-DT SLC25A22 PANO1 RPLP2 CRACR2B CD151 AP006621.1 POLR2L TSPAN4 CHID1 AP2A2 ENSG00000287935 BRSK2 DUSP8 KRTAP5-AS1
CTSD AC068580.1 ENSG00000250644 LSP1 ASCL2 CD81 ENSG00000275666 KCNQ1OT1 CDKN1C SLC67A1 PHLDA2 NAP1L4 AC108448.1 MRGPRG-AS1 FAM86GP ART5 NUP98 PGAP2 RHOG STIM1 STIM1-AS1 AC090587.2 MIR4687 RRM1 TRIM68
FHIP1B CNGA4 SMPD1 RRP8 ILK AC091564.2 TAF10 TPP1 AC091564.6 MRPL17 ZNF215 AC087280.2 ZNF214 NLRP14 TRIM66 RPL27A DENND2B AKIP1 NRIP3 NRIP3-DT DENND5A IPO7 ZNF143 ZNF143-AS1 WEE1
ENSG00000289518 LINC02709 SBF2-AS1 SBF2 ENSG00000254554 ADM AMPD3 CTR9 EIF4G2 LOC101928053 ZBED5 ZBED5-AS1 GALNT18 TEAD1 BMAL1 ENSG00000290083 BTBD10 AC021269.3 FAR1 RRAS2 PSMA1 NUCB2 NCR3LG1 AC124798.2 KCNJ11
SERGEF HPS5 GTF2H1 LDHA LDHAL6A SPTY2D1 ZDHHC13 E2F8 NAV2 ENSG00000270607 HTATIP2 PRMT3 AC090707.2 ENSG00000171714 SVIP AC006299.1 KIF18A METTL15 ARL14EP ARL14EP-DT DNAJC24 DCDC1 ELP4 IMMP1L PAX6
ENSG00000281880 ENSG00000285283 RCN1 WT1 WT1-AS ENSG00000278822 ENSG00000273677 EIF3M QSER1 DEPDC7 TCP11L1 CSTF3 CSTF3-DT HIPK3 C11orf91 FBXO3 LINC02722 LMO2 CAPRIN1 LOC101929918 NAT10 CAT CD44 CD44-DT LDLRAD3
API5 TTC17 AC087276.2 C11orf96 ACCS ALX4 ENSG00000254427 SLC35C1 CRY2 AC116021.1 ENSG00000289990 DGKZ MDK CHRM4 CKAP5 LRP4-AS1 LRP4 PACSIN3 NR1H3 ACP2 MADD SLC39A13 SLC39A13-AS1 PSMC3 CELF1
PTPMT1 AGBL2 FNBP4 NUP160 SSRP1 SLC43A3 RTN4RL2 SLC43A1 TIMM10 MIR130AHG YPEL4 CLP1 ZDHHC5 SELENOH ENSG00000254732 LPXN ZFP91 ENSG00000255073 ENSG00000288788 FAM111A DTX4 PATL1 AP000640.1 STX3 MRPL16
PRPF19 ENSG00000257052 TMEM109 TMEM109-DT TMEM132A VPS37C TKFC DDB1 TMEM138 CYB561A3 CPSF7 SDHAF2 ENSG00000256591 LRRC10B MIR4488 SYT7 MYRF FADS1 FADS2 FADS3 FTH1 ENSG00000279491 INCENP AP002793.1 ASRGL1
AP003306.2 AP001363.2 AHNAK EEF1G ENSG00000289562 TUT1 ENSG00000255508 MTA2 GANAB SNORA57 CSKMT ENSG00000255432 C11orf98 LBHD1 UQCC3 UBXN1 HNRNPUL2 HNRNPUL2-BSCL2 TAF6L AP001160.2 WDR74 RNU2-2 SLC3A2 SNHG1 SNORD25
SNORD27 SNORD26 PLAAT3 ATL3 RTN3 ZFTA SPINDOC MARK2 RCOR2 NAA40 COX8A ENSG00000256100 OTUB1 MACROD1 VEGFB AP001453.1 PPP1R14B PPP1R14B-AS1 BAD GPR137 ESRRA TRMT112 MIR7155 NRXN2 RASGRP2
MEN1 CDC42BPG ATG2A MAJIN ARL2 ARL2-SNX15 SAC3D1 CDCA5 ZFPL1 TM7SF2 AP003068.1 ZNHIT2 AP003068.3 CAPN1 CAPN1-AS1 POLA2 ENSG00000285816 AP000944.6 CDC42EP2 DPF2 TIGD3 ENSG00000289231 NEAT1 ENSG00000278144 ENSG00000290057
FAUP4 ENSG00000289883 SCYL1 LTBP3 ZNRD2 ENSG00000260233 FAM89B ENSG00000290026 MAP3K11 RNASEH2C AP5B1 CFL1 FIBP CCDC85B FOSL1 DRAP1 C11orf68 SART1 SF3B2 KLC2 LOC124902694 RAB1B YIF1A AP001107.3 RIN1
B4GAT1 B4GAT1-DT SLC29A2 MRPL11 DPP3 ENSG00000255517 ZDHHC24 ACTN3 CTSF RBM14 RBM14-RBM4 RBM4 RBM4B SPTBN2 TOP6BL LRFN4 PC RHOD KDM2A AP001885.3 GRK2 ANKRD13D AP001885.2 CLCF1 ENSG00000256514
AP003419.3 RAD9A CORO1B AIP GSTP1 NUDT8 TBX10 ACY3 FAM86C2P UNC93B1 GLTC1 NDUFS8 TCIRG1 ENSG00000289908 CHKA ENSG00000255236 KMT5B C11orf24 LOC105369363 PPP6R3 GAL TESMIN CPT1A IGHMBP2 MRPL21
CCND1 LTO1 FADD CTTN ENSG00000246889 DHCR7 DHCR7-DT LAMTOR1 ANAPC15 PDE2A PDE2A-AS1 STARD10 ATG16L2 ENSG00000285693 FCHSD2 ARHGEF17 ARHGEF17-AS1 RELT RAB6A AP002770.1 MRPL48 PAAF1 COA4 C2CD3 PPME1
PGM2L1 AP001085.1 MIR548AL LIPT2 LIPT2-AS1 RNF169 SPCS2 XRRA1 RPS3 SNORD15A GDPD5 SERPINH1 ENSG00000255326 DGAT2 DGAT2-DT UVRAG ENSG00000255507 THAP12 GVQW3 EMSY EMSY-DT LRRC32 TSKU TSKU-AS1 AP003119.3
PAK1 AP003680.1 AQP11 CLNS1A INTS4 KCTD14 NDUFC2 NDUFC2-KCTD14 ALG8 KCTD21-AS1 GAB2 FAM181B PRCP DDIAS RAB30-DT ANKRD42 ANKRD42-DT CCDC90B ENSG00000255234 CREBZF SYTL2 CCDC83 ENSG00000279742 PICALM TMEM135
CTSC LOC101929174 SLC36A4 DEUP1 SMCO4 CEP295 MED17 VSTM5 PANX1 FUT4 PIWIL4-AS1 AMOTL1 CWC15 KDM4D SRSF8 ENDOD1 ENSG00000245552 CCDC82 JRKL CNTN5 ARHGAP42 ARHGAP42-AS1 PGR ENSG00000282728 CEP126
YAP1 YAP1-DT TMEM123 TMEM123-DT DCUN1D5 GUCY1A2 SLC35F2 RAB39A CUL5 AP003307.1 ACAT1 AP002433.1 NPAT ATM POGLUT3 EXPH5 DDX10 ZC3H12C RDX FDX1 ARHGAP20 SIK2 PPP2R1B CFAP68 FDXACB1
ENSG00000258529 DIXDC1 DLAT PTS NCAM1-AS2 TTC12 TTC12-DT DRD2 USP28 CADM1 BUD13 BUD13-DT ENSG00000235910 SIK3 AP000936.1 PAFAH1B2 ENSG00000254678 IL10RA ATP5MG AP001267.1 ENSG00000285827 AP001267.2 TMEM25 TTC36-AS1 IFT46
DDX6 AP004609.3 BCL9L MIR4492 RN7SL688P CENATAC ENSG00000255121 HYOU1 H2AX DPAGT1 ENSG00000289124 HINFP ABCG4 CBL MCAM C1QTNF5 USP2-AS1 USP2 ENSG00000289553 NECTIN1 LOC107984399 OAF TLCD5 ARHGEF12 GRIK4
TBCEL SC5D MIR100HG HSPA8 AP000926.2 SCN3B ZNF202 ENSG00000290080 NRGN ESAM-AS1 ESAM MSANTD2 MSANTD2-AS1 CCDC15 CCDC15-DT ENSG00000149557 EI24 STT3A CHEK1 ENSG00000288907 HYLS1 CDON RPUSD4 SIRAL1 DCPS
TIRAP-AS1 ETS1 MIR6090 PRDM10 PRDM10-DT ZBTB44-DT ZBTB44 JAM3 NCAPD3 VPS26B ACAD8 THYN1 GLB1L3 ENSG00000289399 GLB1L2 KDM5A CCDC77 B4GALNT3 NINJ2-AS1 NINJ2 RAD52 AC004803.1 ERC1 ADIPOR2 CACNA2D4
DCP1B AC005342.1 FKBP4 ENSG00000256030 ITFG2-AS1 FOXM1 RHNO1 TULP3 TEAD4 TSPAN9 PARP11 CCND2 ENSG00000285901 CCND2-AS1 ENSG00000290063 TIGAR FERRY3 RAD51AP1 DYRK4 AKAP3 NDUFA9 ENSG00000255639 PLEKHG6 SCNN1A LTBR
AC005840.2 VAMP1 NCAPD2 MRPL51 ENSG00000255966 GAPDH NOP2 ZNF384 ENSG00000289303 MLF2 PTMS P3H3 CDCA3 USP5 TPI1 LRRC23 ENSG00000111671 RPL13P5 ENO2 ATN1 C12orf57 RNU7-1 U47924.2 U47924.1 LPCAT3
C1RL C1RL-AS1 PEX5 AC018653.1 LOC100419928 FOXJ2 RIMKLB M6PR LOC105369728 ENSG00000291107 GABARAPL1 MAGOHB SMIM10L1 AC134349.1 ETV6 LRP6 MANSC1 CREBL2 GPR19 CDKN1B AC008115.1 APOLD1 GPRC5A HEBP1 HTR7P1
AC023790.2 ATF7IP ENSG00000244573 ENSG00000290040 EPS8 STRAP DERA MGST1 PLEKHA5 AEBP2 LDHB ENSG00000285854 CMAS C2CD5 ENSG00000250166 BCAT1 KRAS AC087239.1 ENSG00000289928 RASSF8 RASSF8-AS1 AC022509.3 ITPR2 TM7SF3 MED21
STK38L BMAL2 KLHL42 MANSC4 AC009511.2 PTHLH FAR2 ERGIC2 IPO8 AC012673.1 CAPRIN2 LINC00941 AC010198.1 DDX11 DDX11-AS1 ENSG00000291250 SINHCAF FLJ13224 DENND5B AMN1 AMN1-AS1 RESF1 ENSG00000255760 BICD1 BICD1-AS1
DNM1L PKP2 ALG10 CPNE8 ENSG00000257718 SLC2A13 LRRK2 LINC01779 GXYLT1 YAF2 PPHLN1 ZCRB1 PRICKLE1 PUS7L IRAK4 TMEM117 PLEKHA8P1 ANO6 SCAF11 ENSG00000289046 SLC38A2 SLC38A2-AS1 SLC38A4-AS1 AMIGO2 PCED1B
RPAP3 ENSG00000257433 RAPGEF3 SLC48A1 VDR AC121338.2 TMEM106C ENSG00000279840 SENP1 PFKM ENSG00000269514 CACNB3 ARF3 ENSG00000272822 WNT10B DDN-AS1 DDN PRKAG1 KMT2D RHEBL1 ENSG00000258017 TUBA1B ENSG00000258101 TUBA1C TROAP
C1QL4 DNAJC22 SPATS2 KCNH3 AC020612.4 FMNL3 TMBIM6 NCKAP5L BCDIN3D-AS1 BCDIN3D AQP6 RACGAP1 ASIC1 COX14 AC074032.1 CERS5 LIMA1 DIP2B ATF1 SLC11A2 CSRNP2 SMAGP SLC4A8 GALNT6 SCN8A
AC068987.2 TMDD1 ACVR1B NR4A1 KRT8 KRT18 EIF4B TNS2 TNS2-AS1 SPRYD3 IGFBP6 CSAD ZNF740 RARG ESPL1 AAAS SP1 PCBP2 TARBP2 AC023509.3 ATF7 ATF7-NPFF ATP5MC2 HOXC13 HOXC13-AS
HOXC9 HOXC-AS1 AC012531.1 CBX5 HNRNPA1 ENSG00000289154 PDE1B OR10AE3P BLOC1S1 ENSG00000258311 GDF11 DNAJC14 TMEM198B DGKA CDK2 PMEL AC025162.1 IKZF4 ERBB3 PA2G4 ESYT1 AC034102.6 MYL6 MYL6B-AS1 NABP2
COQ10A CS ENSG00000257303 ENSG00000144785 CNPY2 PAN2 TIMELESS SPRYD4 GLS2 ENSG00000285528 PTGES3 HSD17B6 PRIM1 NEMP1 NAB2 STAT6 NXPH4 SHMT2 AC137834.2 COXFA4L2 R3HDM2 R3HDM2-DT GLI1 PIP4K2C B4GALNT1
CDK4 CYP27B1 METTL1 EEF1AKMT3 ENSG00000257921 LRIG3 LRIG3-DT USP15 MIR6125 MON2 MIRLET7IHG AC048341.2 MIRLET7I LINC01465 PPM1H RXYLT1 SRGAP1 C12orf56 XPOT TBK1 AC135279.4 RASSF3 TBC1D30 GNS ENSG00000288591
LEMD3 LOC124902953 AC026124.2 MSRB3 CAND1 DYRK2 SAXO6 RAP1B ENSG00000289173 NUP107 LOC100507250 MDM2 CPSF6 YEATS4 CCT2 MIR3913-1 MIR3913-2 RAB3IP RAB3IP-DT CNOT2 PRANCR KCNMB4 PTPRB ZFC3H1 THAP2
RAB21 TBC1D15 CAPS2 PHLDA1 ENSG00000257839 NAP1L1 OSBPL8 ENSG00000257526 CSRP2 E2F7 TMTC2 RLIG1 TMTC3 CEP290 KITLG LOC105369885 ENSG00000139323 ATP2B1 ATP2B1-AS1 AC009522.1 ENSG00000258290 BTG1 ENSG00000245904 LINC02391 EEA1
NUDT4 ENSG00000257252 UBE2N MRPL42 SOCS2 SOCS2-AS1 CEP83 CEP83-DT NDUFA12 METAP2 USP44 ELK3 CFAP54 NEDD1 LINC02453 TMPO ANKS1B AC078916.1 ENSG00000257489 GOLGA2P5 DRAM1 NT5DC3 ENSG00000257327 HSP90B1 TTC41P
MIR3652 UQCC6 TDG ENSG00000288744 HCFC2 GLT8D2 NFYB SLC41A2 NOPCHAP1 ALDH1L2 WASHC4 APPL2 AC078874.1 AC079174.1 CKAP4 POLR3B RIC8B ENSG00000257545 TMEM263-DT TMEM263 MTERF2 CRY1 AC078929.1 ABTB3 PWP1
WSCD2 FICD LINC01498 SART3 ISCU CORO1C SSH1 ALKBH2 UNG MVK MMAB FAM222A TCHP GIT2 IFT81 ATP2A2 ANAPC7 VPS29 RAD9B ENSG00000278993 PPTC7 TCTN1 HVCN1 PPP1CC ENSG00000279925
VHRT PHETA1 LINC02356 SH2B3 ALDH2 MAPKAPK5 MAPKAPK5-AS1 ENSG00000292259 ERP29 TMEM116 NAA25 TRAFD1 PTPN11 OAS3 DRC10 TPCN1 SLC8B1 RBM19 TBX3 MED13L LINC00173 SPRING1 RNFT2 HRK FBXW8
TESC ENSG00000258285 FBXO21 RFC5 WSB2 PEBP1 TAOK3 PRKAB1-AS1 PRKAB1 CIT BICDL1 RAB35 RAB35-AS1 RPLP0 PXN-AS1 COX6A1 ENSG00000111780 DYNLL1 SRSF9 NRAV CABP1 CABP1-DT MLEC UNC119B SPPL3
ENSG00000286493 ENSG00000279001 CAMKK2 RNF34 ORAI1 ENSG00000286586 AC084018.1 SETD1B BCL7A LINC02985 B3GNT4 DIABLO LOC128125816 ZCCHC8 AC127002.2 RSRC2 KNTC1 DENR HIP1R ABCB9 ARL6IP4 PITPNM2 MPHOSPH9 MTRFR CDK2AP1
SBNO1 SBNO1-AS1 MIR8072 RILPL2 SNRNP35 RILPL1 DDX55 GTF2H3 EIF2B1 ATP6V0A2 ZNF664 ENSG00000274874 NCOR2 DHX37 BRI3BP TMEM132B AC079949.1 AC079949.2 AC079949.5 SLC15A4 ENSG00000256906 STX2 RAN ENSG00000279455 MMP17
PUS1 ENSG00000255992 EP400 AC137590.2 EP400P1 FBRSL1 PXMP2 POLE ENSG00000256632 PGAM5 ANKLE2 GOLGA3 CHFR ENSG00000236617 ZNF605 LOC124903064 ZNF26 ZNF84 ZNF84-DT ZNF140 ZNF891 ZNF10 ENSG00000256825 ZNF268 MPHOSPH8
PSPC1 ZMYM5 AL355001.2 ZMYM2 GJB2 CRYL1 IFT88 LOC105370103 IL17D AL161772.1 EEF1AKMT1 XPO4 SAP18 LOC124900339 SKA3 MRPL57 MIPEPP3 LOC101928764 FGF9 ENSG00000289860 ENSG00000289217 SACS LINC00327 TNFRSF19 MIPEP
PCOTH SPATA13 PARP4 CPAP ATP8A2 RNF6 AL138966.2 WASF3 USP12 ENSG00000230641 RASL11A GTF3A MTIF3 ENSG00000289827 LNX2 ENSG00000186184 FLT3 PAN3 ENSG00000261485 POMP ENSG00000289569 MTUS2 SLC7A1 LINC00426 ENSG00000289302
HMGB1 AL353648.1 USPL1 ENSG00000237879 HSPH1 B3GLCT FRY AL138708.1 BRCA2 ZAR1L PDS5B RFC3 CCDC169 CCDC169-SOHLH2 SPART-AS1 SPART RFXAP SMAD9 ALG5 EXOSC8 UFM1 LINC00571 COG6 FOXO1 SLC25A15
SUGT1P3 WBP4 KBTBD6 KBTBD6-DT KBTBD7 NAA16 RGCC VWA8 VWA8-AS1 DGKH AKAP11 CCDC122 LACC1 ENSG00000226519 SMIM2-AS1 TSC22D1 ENSG00000225727 NUFIP1 GPALPP1 GTF2F2 TPT1 ENSG00000170919 SLC25A30 ENSG00000251015 COG3
ZC3H13 CPB2-AS1 LCP1 LRRC63 LRCH1 SUCLA2 NUDT15 MED4 RB1 RB1-DT RCBTB2 AL157813.1 ENSG00000289900 FNDC3A AL161421.1 MLNR CAB39L SETDB2 RCBTB1 KPNA3 AL136301.1 TRIM13 MIR3613 ENSG00000176124 DLEU2
ENSG00000275559 ENSG00000276089 AL137060.3 RNASEH2B ENSG00000233672 FAM124A INTS6-AS1 INTS6 RPS4XP16 WDFY2 TMEM272 ENSG00000285444 ATP7B ALG11 NEK3 MRPS31P5 VPS36 CKAP2 CKAP2-DT CNMD DIAPH3 TDRD3 PCDH9 BORA MZT1
KLF5 TBC1D4 COMMD6 UCHL3 ENSG00000261553 LMO7 LMO7-AS1 KCTD12 FBXL3 MYCBP2-AS1 MYCBP2 LOC127898562 SLAIN1 MIR3665 POU4F1 OBI1 RBM26 RBM26-AS1 NDFIP2 NDFIP2-AS1 SPRY2 MIR17HG GPC5 GPC6 AL354811.1
TGDS SOX21-AS1 SOX21 DZIP1 DNAJC3 DNAJC3-DT UGGT2 RAP2A AL442067.3 IPO5 FARP1 STK24 ENSG00000224418 DOCK9 ENSG00000260992 TM9SF2 ENSG00000203441 CLYBL AL355338.1 ZIC2 PCCA ENSG00000274605 TMTC4 ENSG00000289594 FGF14-IT1
FGF14-AS2 TPP2 TEX30 BIVM POGLUT2 BIVM-ERCC5 ERCC5 EFNB2 ARGLU1 ENSG00000272274 NALF1 LIG4 ABHD13 IRS2 AL162497.1 RAB20 NAXD NAXD-AS1 CARS2 ING1 ANKRD10 ARHGEF7 AL353704.1 TUBGCP3 ATP11A
ENSG00000274922 F10-AS2 PCID2 CUL4A LAMP1 GRTP1 DCUN1D2 SLC9D1 TFDP1 TMEM255B GAS6 GAS6-DT LINC00454 BX072579.2 RASA3 CFAP97D2 CDC16 UPF3A CHAMP1 PARP2 AL355075.4 RPPH1 OSGEP APEX1 PNP
ANG RNASE4 ENSG00000259171 METTL17 NDRG2 ARHGEF40 ZNF219 SUPT16H LOC107984643 OXA1L OXA1L-DT PRMT5 PRMT5-DT HAUS4 MIR4707 AJUBA ENSG00000258457 ENSG00000259132 ENSG00000280129 C14orf93 CDH24 LOC105370705 ACIN1 C14orf119 SLC7A8
RNF212B HOMEZ BCL2L2 PABPN1 CARMIL3 NRL PCK2 PSME1 RNF31 ENSG00000259529 TM9SF1 ENSG00000288820 CHMP4A ENSG00000254692 MDP1 ENSG00000260669 GMPR2 NEDD8 NEDD8-MDP1 RABGGTA AL096870.6 AL096870.8 KHNYN CBLN3 SDR39U1
ENSG00000258744 LINC01551 FOXG1 LINC02282 PRKD1 ENSG00000287142 G2E3 COCH HECTD1 HEATR5A HEATR5A-DT DTD2 ENSG00000203546 ARHGAP5 ENSG00000258655 EGLN3 SPTSSA BAZ1A-AS1 ENSG00000151327 PPP2R3C PRORP ENSG00000258790 PSMA6 NFKBIA BRMS1L
AL162311.3 SLC25A21 SLC25A21-AS1 TTC6 PNN MIA2 MIA2-AS1 ENSG00000286099 LRFN5 DORIP1 ENSG00000258633 MIS18BP1 RPS29 LRR1 RPL36AL MGAT2 DNAAF2 POLE2 KLHDC1 KLHDC2 NEMF ARF6 ENSG00000214900 L2HGDH DMAC2L
CDKL1 AL359397.1 MAP4K5 ATL1 SAV1 ENSG00000289866 NIN AL133485.3 PYGL TMX1 ENSG00000258537 FRMD6 PTGER2 ENSG00000289424 TXNDC16 GPR137C ERO1A FERMT2 AL352979.4 DDHD1 DDHD1-DT CNIH1 GMFB CGRRF1 SAMD4A
GCH1 SOCS4 WDHD1 MAPK1IP1L DLGAP5 FBXO34 FBXO34-AS1 KTN1 KTN1-AS1 PELI2 AL138995.1 AP5M1 EXOC5 NAA30 ARMH4 ACTR10 PSMA3 TOMM20L ENSG00000258658 TIMM9 KIAA0586 DACT1 DAAM1 JKAMP L3HYPDH
PCNX4 PCNX4-DT C14orf39 AL049874.3 SIX1 SIX4 MNAT1 PRKCH PRKCH-AS1 HIF1A ENSG00000258777 HIF1A-AS3 PPP2R5E ENSG00000261242 WDR89 LOC105370532 SGPP1 SYNE2 ESR2 AL161756.1 MTHFD1 ENSG00000234911 AKAP5 ZBTB25 ZBTB1
SPTB ENSG00000288779 CHURC1-FNTB CHURC1 FNTB MAX FUT8 ENSG00000276116 GPHN PALS1 ATP6V1D EIF2S1 PIGH ARG2 VTI1B RAD51B ZFP36L1 ENSG00000289626 ACTN1 ACTN1-DT DCAF5 EXD2 ERH SLC39A9 SUSD6
SRSF5 MAP3K9 MAP3K9-DT ENSG00000275630 SIPA1L1 DCAF4 PSEN1 RIOX1 ACOT6 PNMA1 MIDEAS PTGR2 ENSG00000258653 ZNF410 COQ6 FAM161B BBOF1 ENTPD5 ALDH6A1 LIN52 NPC2 ISCA2 LTBP2 MLH3 ACYP1
ZC2HC1C NEK9 AL049780.2 TMED10 AL691403.2 AF111167.1 ENSG00000289340 JDP2 ENSG00000259319 TGFB3 VASH1 ENSG00000258569 ANGEL1 AC007686.3 IRF2BPL LINC02288 CIPC ENSG00000259164 AC007375.3 POMT2 GSTZ1 ISM2 SPTLC2 ADCK1 TSHR
GTF2A1 GTF2A1-AS1 STON2 ZC3H14 EML5 FOXN3 FOXN3-AS1 TDP1 RPS6KA5 GPR68 AL135818.2 CCDC88C CCDC88C-DT PPP4R3A TC2N ATXN3 CPSF2 NDUFB1 LGMN GOLGA5 ITPK1 LYSET MOAP1 ENSG00000259066 BTBD7
UNC79 OTUB2 DDX24 IFI27L1 PPP4R4 DICER1 DICER1-AS1 CLMN LINC02292 SYNE3 SYNE3-AS1 SNHG10 SCARNA13 GLRX5 AL133467.2 AK7 PAPOLA ENSG00000260806 LOC105370645 VRK1 SETD3 CCDC85C AL160313.1 CYP46A1 EML1
EVL ENSG00000258982 SLC25A29 WARS1 WDR25 BEGAIN DLK1 MEG3 ENSG00000289049 PPP2R5C AL118558.3 ENSG00000289482 HSP90AA1 WDR20 CINP TECPR2 ANKRD9 TRAF3 CDC42BPB ENSG00000289207 TNFAIP2 ENSG00000259717 ENSG00000270705 AL161669.3 CKB
TRMT61A ENSG00000260285 BAG5 COA8 ENSG00000256500 KLC1 XRCC3 ZFYVE21 PPP1R13B PPP1R13B-DT ATP5MJ TMEM179 INF2 SIVA1 ZBTB42 ENSG00000279140 AHNAK2 CLBA1 LOC124903398 JAG2 NUDT14 ENSG00000257622 BRF1 PACS2 TEX22
